Organism: Rattus norvegicus
Source: miEAA, GO Annotations indirect mature

microRNAs (2):
rno-miR-195-5p, rno-miR-30e-5p

microRNA set: adenylate cyclase-activating G protein-coupled receptor signaling pathway (GO:0007189)
